3-methylglutaconic aciduria type 8
Homo sapiens, Rat Genome Database disease ontology annotations

A 3-methylglutaconic aciduria that has material basis in homozygous mutation in the HTRA2 gene on chromosome 2p13.1.

Identifier: DOID:0070000
Synonyms: 3-methylglutaconic aciduria type VIII; 3-methylglutaconic aciduria type VIII, MGCA8; MGCA8
Parent terms: is a autosomal recessive disease; is a 3-methylglutaconic aciduria
Evidence codes: IAGP association of genotype and phenotype

Genes annotated directly (1):
- HTRA2 (HtrA serine peptidase 2): IAGP from ClinVar; IAGP from OMIM; IAGP from ClinVar PMID:15961413; 2 more
